Phenotype: increased pantothenate import
Species: Schizosaccharomyces pombe
Database: PomBase single-locus phenotype annotations
Description: A cellular process phenotype observed in the vegetative growth phase of the life cycle in which the import of pantothenate into the cell occurs to a greater extent than normal.
Identifier: FYPO:0001739
Synonyms: increased pantothenate import during vegetative growth; increased pantothenate import into cell; increased pantothenate uptake
Parent terms: is a abnormal pantothenate import

Genes whose perturbation gives this phenotype (1):
- liz1 (plasma membrane pantothenate transmembrane transporter Liz1): liz1+ (wild_type, Overexpression, Substance quantification) PMID:15075270
